antennal lobe glomerulus VA5
Drosophila melanogaster, FlyBase phenotype annotations (phenotypic class, or the anatomical structure affected)

Ventro-anterior glomerulus of the adult antennal lobe. It lies lateral to glomerulus VC2 and ventromedial to the lateral compartment of glomerulus VA1.

Identifier: FBbt:00003937
Synonyms: antennal glomerulus VA5
Parent terms: is a adult olfactory antennal lobe glomerulus

Genes whose perturbation gives this phenotype (3):
- Chi (Chip): Chi<e5.5> PMID:17276922
- ct (cut): ct<C145> (somatic clone) PMID:17276922; ct<db3> PMID:17276922
- tup (tailup): tup<1> PMID:17276922; tup<isl-1> (somatic clone) PMID:17276922
